# plastid ribosome

Organism: Homo sapiens
Source: Harmonizome dataset COMPARTMENTS Text-mining Protein Localization Evidence Scores
Set type: cellular component
Association: protein-cellular component associations from automated text-mining of biomedical literature
Measurement: association by text-mining

A ribosome contained within a plastid. (Gene Ontology, GO_0009547)

Genes (62):
- RPL21 (ribosomal protein L21)
- RPL36 (ribosomal protein L36)
- RPL22 (ribosomal protein L22)
- RPS2 (ribosomal protein S2)
- RPL14 (ribosomal protein L14)
- RPS3 (ribosomal protein S3)
- RPL32 (ribosomal protein L32)
- RPS8 (ribosomal protein S8)
- RPS15 (ribosomal protein S15)
- RPS19 (ribosomal protein S19)
- RPL27 (ribosomal protein L27)
- RPS16 (ribosomal protein S16)
- RPL28 (ribosomal protein L28)
- PGP (phosphoglycolate phosphatase)
- RPS18P12 (ribosomal protein S18 pseudogene 12)
- RPS18 (ribosomal protein S18)
- RPL12 (ribosomal protein L12)
- ATP5F1E (ATP synthase F1 subunit epsilon)
- TWIST1 (twist family bHLH transcription factor 1)
- CLPP (caseinolytic mitochondrial matrix peptidase proteolytic subunit)
- RNASEH2A (ribonuclease H2 subunit A)
- CR1 (complement C3b/C4b receptor 1 (Knops blood group))
- RPS12 (ribosomal protein S12)
- PPP1R8 (protein phosphatase 1 regulatory subunit 8)
- MSX2 (msh homeobox 2)
- UMPS (uridine monophosphate synthetase)
- RPS11 (ribosomal protein S11)
- RPL5 (ribosomal protein L5)
- SRL (sarcalumenin)
- RPL26 (ribosomal protein L26)
- RPL8 (ribosomal protein L8)
- SNRPA (small nuclear ribonucleoprotein polypeptide A)
- GADD45G (growth arrest and DNA damage inducible gamma)
- RPL29 (ribosomal protein L29)
- RPL10AP3 (ribosomal protein L10a pseudogene 3)
- RPL4 (ribosomal protein L4)
- YME1L1 (YME1 like 1 ATPase)
- RPS14 (ribosomal protein S14)
- MATK (megakaryocyte-associated tyrosine kinase)
- CLEC3B (C-type lectin domain family 3 member B)
- RPL10A (ribosomal protein L10a)
- MGAM (maltase-glucoamylase)
- RPL3 (ribosomal protein L3)
- RPL7 (ribosomal protein L7)
- FH (fumarate hydratase)
- LRBA (LPS responsive beige-like anchor protein)
- MTERF1 (mitochondrial transcription termination factor 1)
- DDX21 (DExD-box helicase 21)
- RIPK4 (receptor interacting serine/threonine kinase 4)
- PNPT1 (polyribonucleotide nucleotidyltransferase 1)
- RPL11 (ribosomal protein L11)
- RNASE1 (ribonuclease A family member 1, pancreatic)
- TFPI (tissue factor pathway inhibitor)
- SHMT1 (serine hydroxymethyltransferase 1)
- OTC (ornithine transcarbamylase)
- RACK1 (receptor for activated C kinase 1)
- TXN (thioredoxin)
- RPL35 (ribosomal protein L35)
- RPS21 (ribosomal protein S21)
- TYRO3 (TYRO3 protein tyrosine kinase)
- ASCC3 (activating signal cointegrator 1 complex subunit 3)
- EEF1A1 (eukaryotic translation elongation factor 1 alpha 1)
